# paranodal junction

Organism: Xenopus tropicalis
Source: Gene Ontology annotations
Aspect: cellular component
Evidence codes: IEA electronic annotation

A highly specialized cell-cell junction found in vertebrates, which forms between a neuron and a glial cell, and has structural similarity to Drosophila septate junctions. It flanks the node of Ranvier in myelinated nerve and electrically isolates the myelinated from unmyelinated nerve segments and physically separates the voltage-gated sodium channels at the node from the cluster of potassium channels underneath the myelin sheath.

Genes annotated directly (2):
- cntnap1 (contactin associated protein 1): located in, IEA
- cntnap2 (contactin associated protein 2): located in, IEA

Identifier: GO:0033010
Synonyms: axoglial septate junction; paranodal axoglial junction; paranodal septate junction
Parent terms: is a cell-cell junction
